# dol-P-Man:Man(5)GlcNAc(2)-PP-Dol alpha-1,3-mannosyltransferase activity

Organism: Arabidopsis thaliana
Source: Gene Ontology annotations
Aspect: molecular function
Evidence codes: EXP inferred from experiment; IBA biological aspect of ancestor; IEA electronic annotation

Catalysis of the reaction: an alpha-D-Man-(1->2)-alpha-D-Man-(1->2)-alpha-D-Man-(1->3)-[alpha-D-Man-(1->6)]-beta-D-Man-(1->4)-beta-D-GlcNAc-(1->4)-alpha-D-GlcNAc-diphospho-di-trans,poly-cis-dolichol + a di-trans,poly-cis-dolichyl beta-D-mannosyl phosphate = an alpha-D-Man-(1->2)-alpha-D-Man-(1->2)-alpha-D-Man-(1->3)-[alpha-D-Man-(1->3)-alpha-D-Man-(1->6)]-beta-D-Man-(1->4)-beta-D-GlcNAc-(1->4)-alpha-D-GlcNAc-diphospho-di-trans,poly-cis-dolichol + a di-trans,poly-cis-dolichyl phosphate + H+.

Genes annotated directly (1):
- ALG3 (asparagine-linked glycosylation 3): enables, EXP PMID:18567790; IEA; IBA

Identifier: GO:0052925
Parent terms: is a alpha-1,3-mannosyltransferase activity; is a GlcNAc(2)-PP-Dol mannosyltransferase activity
